Organism: Homo sapiens
Source: DisGeNET, all sources
Class: Neoplastic Process

Score 0.1 to 0.3 (2):
COL3A1, LEMD3

Score below 0.1, mostly text-mined (4):
ELN, AKT1, CD34, TSC2

Disease: Connective tissue nevus, NOS
UMLS: C0334083
